Set: Dendritic shaft
Species: Homo sapiens
Database: Enrichr library Jensen COMPARTMENTS
Set type: proteins located in a subcellular compartment
Resource: http://compartments.jensenlab.org/

Genes (30):
- APP (amyloid beta precursor protein)
- ARHGEF2 (Rho/Rac guanine nucleotide exchange factor 2)
- CNIH2 (cornichon family AMPA receptor auxiliary protein 2)
- CNIH3 (cornichon family AMPA receptor auxiliary protein 3)
- CRIPT (CXXC repeat containing interactor of PDZ3 domain)
- DLG3 (discs large MAGUK scaffold protein 3)
- FLNA (filamin A)
- GIPC1 (GIPC PDZ domain containing family member 1)
- GPER1 (G protein-coupled estrogen receptor 1)
- GRM7 (glutamate metabotropic receptor 7)
- GSK3B (glycogen synthase kinase 3 beta)
- HTR2A (5-hydroxytryptamine receptor 2A)
- ILK (integrin linked kinase)
- INPP5J (inositol polyphosphate-5-phosphatase J)
- JPH4 (junctophilin 4)
- KIRREL3 (kirre like nephrin family adhesion molecule 3)
- LPAR1 (lysophosphatidic acid receptor 1)
- LZTS1 (leucine zipper tumor suppressor 1)
- NLGN1 (neuroligin 1)
- NSF (N-ethylmaleimide sensitive factor, vesicle fusing ATPase)
- NTSR1 (neurotensin receptor 1)
- PREX1 (phosphatidylinositol-3,4,5-trisphosphate dependent Rac exchange factor 1)
- PRKAR2B (protein kinase cAMP-dependent type II regulatory subunit beta)
- PSEN1 (presenilin 1)
- SEZ6 (seizure related 6 homolog)
- SLC12A5 (solute carrier family 12 member 5)
- SLC8A1 (solute carrier family 8 member A1)
- SYNDIG1 (synapse differentiation inducing 1)
- SYNGAP1 (synaptic Ras GTPase activating protein 1)
- ZMYND8 (zinc finger MYND-type containing 8)
